GO term: hydrolase activity, acting on carbon-nitrogen (but not peptide) bonds, in cyclic amides
Species: Sus scrofa
Database: Gene Ontology annotations
Description: Catalysis of the hydrolysis of any non-peptide carbon-nitrogen bond in a cyclic amide.
Identifier: GO:0016812
Parent terms: is a hydrolase activity, acting on carbon-nitrogen (but not peptide) bonds
Child terms with annotated genes: dihydroorotase activity (1); dihydropyrimidinase activity (1); beta-lactamase activity (6); 5-oxoprolinase (ATP-hydrolyzing) activity (1); hydroxyisourate hydrolase activity (1); imidazolonepropionase activity (1)
Aspect: molecular function
Evidence codes: IBA biological aspect of ancestor; IEA electronic annotation

Genes annotated directly (4):
- AMDHD1 (amidohydrolase domain containing 1): enables, IEA
- CAD (carbamoyl-phosphate synthetase 2, aspartate transcarbamylase, and dihydroorotase): enables, IEA
- DPYSL4 (dihydropyrimidinase like 4): enables, IBA
- DPYSL5 (dihydropyrimidinase like 5): enables, IBA

Further genes annotated to more specific terms (9):
DCLRE1A, DCLRE1B, DPEP1, DPEP2, DPEP3, DPYS, F1S6P3, MBLAC2, OPLAH
